Phenotype: hypodermal cell physiology variant
Species: Caenorhabditis elegans
Database: WormBase phenotype annotations
Description: Animals exhibit variations in any physical or chemical process required for cells as a collective unit of the hypodermal system to carry out their normal functions or activities or be able to perceive and respond to stimuli, compared to control animals.
Identifier: WBPhenotype:0000734
Parent terms: is a epithelial cell physiology variant
Child terms with annotated genes: endoreduplication of hypodermal nuclei variant (1)

Genes whose perturbation gives this phenotype (4):
- clc-2 (Clc-like protein 2): (RNAi) WBPaper00005946
- let-363 (Target of rapamycin homolog): (RNAi) WBPaper00013111
- daf-15 (Raptor N-terminal CASPase-like domain-containing protein): (RNAi) WBPaper00013111
- lin-26 (Transcription factor lin-26): (allele) WB:WBVar00089290

Further genes annotated to more specific terms (1):
- crim-1 (Cysteine-rich motor neuron 1 protein;Cysteine-rich motor neuron 1 protein-like)
